Organism: Drosophila melanogaster
Source: Gene Ontology annotations
Aspect: biological process
Evidence codes: IBA biological aspect of ancestor; IEA electronic annotation; IMP mutant phenotype

Genes annotated directly (4):
- CG11710 (uncharacterized protein): involved in, IBA
- CG12099 (uncharacterized protein): involved in, IBA
- Clbn (Caliban): involved in, IBA
- Ltn1 (Listerin E3 ubiquitin protein ligase 1): involved in, IMP PMID:25128630; IEA; IBA

GO term: ribosome-associated ubiquitin-dependent protein catabolic process
The chemical reactions and pathways resulting in the breakdown of a protein or peptide encoded by an aberrant message and associated with a stalled ribosome. Degradation is initiated by the covalent attachment of a ubiquitin group, or multiple ubiquitin groups, to the ribosome-associated protein.
Identifier: GO:1990116
Synonyms: ribosome-associated ubiquitin-dependent protein breakdown; ribosome-associated ubiquitin-dependent protein catabolism; ribosome-associated ubiquitin-dependent protein degradation
Parent terms: is a proteasome-mediated ubiquitin-dependent protein catabolic process
Child terms with annotated genes: CAT tailing (1)
